TWS119
Homo sapiens, Probes & Drugs

Targets (4):
- EIF2AK2 (eukaryotic translation initiation factor 2 alpha kinase 2): biochemical pActivity 5.4
- JUN (Jun proto-oncogene, AP-1 transcription factor subunit): biochemical pActivity 4.82
- GSK3B (glycogen synthase kinase 3 beta): inhibitor; biochemical pActivity 7.52; cellular pActivity 6.9
- MYC (MYC proto-oncogene, bHLH transcription factor): biochemical pActivity 4.82
